positive regulation of peptide secretion (GO:0002793)
Rattus norvegicus, miEAA, GO Annotations indirect mature

microRNAs (4):
rno-miR-150-5p rno-miR-290 rno-miR-342-3p rno-miR-9a-5p
